Organism: Homo sapiens
Source: ChEA3 tissue library, lymphatic
Content: genes co-expressed with the factor in samples of this tissue

Co-expressed genes (300):
TNRC18P1, ZNF860, ITPR1, WDFY4, PIK3C2B, CDK14, USP6NL, PLEKHG7, TMEM131, CIITA, SIPA1L3, C15orf40, COBLL1, HLA-DQA1, MICAL3, FCHSD2, STRBP, ELK2AP, ZNF587P1, CD74, TLE3, DENND5B, SEL1L3, MS4A1, KCNH8,
PAX5, SHISA8, MARF1, NPAP1P4, TLR6, IQCN, LARGE2, STX7, ARID1B, TNFRSF13C, TUT4, RP11-81A1.8, ZNF814, BLOC1S6, BANK1, SRRM2, ADD2, MTCO1P51, RP11-815I9.3, RPL9P33, FMNL3, ADAM28, RIC3, RP11-192H23.4, GLYATL1B,
CTA-150C2.20, RALGPS2, TRAK1, BOD1L1, DMXL1, PCDHGB2, GGA2, MARCHF1, PLD4, PRAG1, U51561.1, FP325331.1, LRRC18, ABHD17AP5, ITSN2, CD180, PTPN2P1, GRK3, MAPKAPK5, SPATA31G1, TTC34, SAMD11P1, TSBP1, COL19A1, SYNGR1,
ZNF506, RAPGEF1, AC083862.6, DEPDC5, UGT8, OR52P1, CD22, FSCN2, NCOA3, PTBP1P, AKAP6, CPNE5, OR52B6, AKAP11, TBC1D8B, TEX9, SWAP70, BTBD6P1, DNAJC10, BTBD18, RHBDF2, CD37, MS4A4E, RP11-159H10.4, MTCL2,
PDLIM1P1, TVP23CP1, TTC21A, MYCBP2, ATP2B1, RHEBP3, ZC3H12D, CNTRL, ZNF415P1, ZNF587, BMP6P1, CTD-2509G16.3, MTND5P5, FAM13B, BCAS4, TLR7, SLC38A9, ZNF532, TCTN1, PRR12, TMEM45A, HNRNPA1P70, TMEM182, MORC4, NANOGP2,
IKZF3, KMT2D, USP34, WNT16, PIP5K1B, STKLD1, ZNF594, NPAP1P6, FAM228B, PTP4A1P3, ST6GAL1, KPNA5, PARP15, JMJD1C, IGLV1-62, TNRC6B, HVCN1, RP11-512N21.1, PLEKHF2, PCDHGB3, RP4-733B9.1, RPS12P26, CTC-490E21.13, SNX29P1, CHD7,
LRRC37A4P, SLC12A3, SMG1, ZNF418, MEF2A, LRCH3, SCAF8, ATP9B, ATP2A3, TLR10, SP140, MTCO1P54, CTC-281F24.3, AGO1, CTB-133G6.1, ZNF791, MIPOL1, OSBPL10, ZNF431, EBF1, PRKCE, ZFP42, KDM3B, OR52N4, RP11-478C6.1,
RP11-144O23.8, BMP2KL, FCRL1, KDM4B, RNASE10, RP4-620E11.4, NUDT13, ELK4, IGHEP1, CFAP418, ZRSR2P1, ANKLE2, SLC2A11, ASH1L, ICOSLG, UVRAG, AC013444.1, FAM90A11, ORC4, METTL21A, RPAP2, CARNS1, AVPR2, ZNF43, ZNF441,
MS4A14, HLA-DOA, RP11-564A8.4, RP11-584P21.4, RP11-555K12.2, GAPDHP54, SNX18P25, RUBCNL, SLC4A5, FGD2, POU2F2, SIGLEC6, ZBTB20, AC008074.5, AC006509.4, RP11-330H6.5, RP11-11M20.2, DGKG, OR1F12P, NEK6, KLF8, CDK13, TMEM154, ANKMY1, ADAMTSL3,
HLA-DMB, FAM241A, ZNF737, LPAR5, AC096921.2, CTD-2245F17.3, AP002381.2, VPS53, RP11-809N8.6, RP11-12J10.3, MAP3K1, RPS7P7, CLIP2, CYSLTR1, RP11-492D6.3, MOB3B, SLC25A2, POU2AF1, ZNF844, RP11-553L6.3, HLA-DQB1, SIGLEC29P, AP000769.1, PRRC2B, TBC1D27P,
PCF11, RP11-810D13.1, RPS3AP30, RP11-420K14.9, KRT8P43, PLXNA3, CRB2, OR2L6P, RP11-34E5.4, TRIM38, USP24, RP11-312B8.2, PCDHGA7, BLK, ZNF789, MPV17L, RHBDD1, DDTP1, SDK2, AC140076.1, SOD2, ZNF226, OLA1P3, RERE, ZNF493,
SNX29, SLC35E3, ZNF70, SIDT2, INO80C, SLC7A5P2, TTN, ASTN2, HNRNPA1P49, MTND1P36, SPEN, PPFIBP2, OR2T34, VPS13C, TNR, RP11-520B13.8, CCSER1, AHCYP5, COA1, ZNF395, RP11-104C4.4, RP4-814D15.1, BNIP3P26, BTN2A2, ZNF26

Transcription factor: SETBP1 (SET binding protein 1)
